SPDYA (Homo sapiens): relations recorded in curated interaction databases

SPDYA interacts with AQP1 (IntAct/BioGRID) [PMID 32296183]; CDK1 (BioGRID) [PMID 15574121]; CDK16 (IntAct) [PMID 22184064]; CDK2 (BioGRID/HPRD) [PMID 11980914, 12839962, 12972555, 15574121, 16951407, 17671428 and 1 more]; CDK5 (IntAct/BioGRID) [PMID 32296183]; CDKN1B (IntAct/BioGRID/HPRD) [PMID 12972555, 15574121, 17671428, 32296183]; CLIP3 (BioGRID) [PMID 26017671]; FBXO7 (BioGRID) [PMID 27503909]; RIGI (BioGRID) [PMID 32513696]; SKP2 (IntAct/BioGRID) [PMID 19622356]; TRIM25 (BioGRID) [PMID 29117863]; UBC (IntAct) [PMID 19622356].